peristalsis
Homo sapiens, Gene Ontology annotations

A wavelike sequence of involuntary muscular contraction and relaxation that passes along a tubelike structure, such as the intestine, impelling the contents onwards.

Identifier: GO:0030432
Parent terms: is a phasic smooth muscle contraction
Child terms with annotated genes: ureteric peristalsis (1)
Aspect: biological process
Evidence codes: IGI genetic interaction; ISS sequence or structural similarity

Genes annotated directly (5):
- DRD2 (dopamine receptor D2): involved in, ISS
- DCANP1 (dendritic cell associated nuclear protein 1): involved in, IGI with TIFAB, NEUROG1 PMID:23419067
- GDNF (glial cell derived neurotrophic factor): involved in, ISS
- TIFAB (TIFA inhibitor): involved in, IGI with DCANP1, NEUROG1 PMID:23419067
- NEUROG1 (neurogenin 1): involved in, IGI with TIFAB, DCANP1 PMID:23419067

Further genes annotated to more specific terms (1):
TRPA1
